# detection of temperature stimulus involved in thermoception

Organism: Rattus norvegicus
Source: Gene Ontology annotations
Aspect: biological process
Evidence codes: ISO sequence orthology

The series of events in which a temperature stimulus is received and converted into a molecular signal as part of thermoception.

Genes annotated directly (3):
- Opn4 (opsin 4): acts upstream of or within, ISO
- Trpv1 (transient receptor potential cation channel, subfamily V, member 1): acts upstream of or within, ISO
- Rho (rhodopsin): acts upstream of or within, ISO

Further genes annotated to more specific terms (2):
Grik2 Wdr47

Identifier: GO:0050960
Synonyms: sensory detection of temperature stimulus during thermoception; sensory detection of thermal stimulus during thermoception; sensory transduction of temperature stimulus during thermoception; sensory transduction of thermal stimulus during thermoception; thermoception, sensory detection of temperature stimulus; thermoception, sensory detection of thermal stimulus
Parent terms: is a detection of temperature stimulus involved in sensory perception; part of thermoception
Child terms with annotated genes: detection of hot stimulus involved in thermoception (1); detection of cold stimulus involved in thermoception (1)
